HuBMAP ASCT+B Augmented with RNA-seq Coexpression
Organism: Homo sapiens
Source: Harmonizome
Anatomical structure and cell type biomarker annotations from the HuBMAP ASCT+B tables, augmented with RNA-seq coexpression data from ARCHS4

## Brain_CT2_Splat 384
Genes: CDH23, LMX1A, PITX2

## Brain_CT2_MGE 256
Genes: ADAMTS17, MYBPC1, SHISA8

## Brain_CT2_Splat 393
Genes: ISL1, RNF220, SIX3

## Brain_CT2_LRL 321
Genes: ADGRL4, VEPH1

## Brain_CT2_OPC 32
Genes: FMO6P, MROH9

## Brain_CT2_Splat 415
Genes: GNAS, PEG10

## Heart_CT1_smooth muscle cell
Genes: ACTA2, MYH11, TAGLN

## Brain_CT2_Splat 402
Genes: LMNTD1, SST

## Brain_CT2_MGE 240
Genes: FBN2, SYT10, TAFA4

## Brain_CT2_Amex 156
Genes: MOXD1, TACR3

## Brain_CT2_LLC 267
Genes: CHST9, DDR2, MET

## Brain_CT2_Midi 437
Genes: BMPR1B, RORB

## Spleen_CT2_Interdigitating Dendritic Cell
Genes: CD68, S100B

## Brain_CT2_MGE 263
Genes: PVALB, SULF1

## Brain_CT2_Splat 349
Genes: HOXD3, TSPAN18

## Spleen_CT2_Adventitial Stromal Cell
Genes: NGFR

## Brain_CT2_MSN 209
Genes: DRD1, SH3RF2

## Placenta_CT1_endovascular extravillous trophoblast
Genes: CDH5, HLA-G, KRT7, MCAM

## Brain_CT2_Thex 456
Genes: BMP6, ST8SIA6, TCF7L2

## Brain_CT2_L5ET 118
Genes: CSN1S1, LRP2

## Brain_CT2_Splat 395
Genes: SLC6A3

## Heart_CT1_pacemaker cardiomyocyte
Genes: GJC1, HCN4

## Large intestine_CT1_mast cell
Genes: KIT, MCPH1

## Large intestine_CT1_Paneth
Genes: APOBEC1, CLCA1, DEFA5, DEFA6, REG3A

## Brain_CT2_Splat 345
Genes: HOXB3, LMX1B

## Brain_CT2_Misc 132
Genes: CD53, ETS1, RORB

## Brain_CT2_EMSN 225
Genes: CASZ1, LAMA3

## Palatine tonsil_CT1_dendritic cell
Genes: CD209, FPR3, LILRB5, MS4A7, SIGLEC1

## Large intestine_CT1_keratinocyte
Genes: SQSTM1

## Brain_CT2_DLCT6b 99
Genes: DPP4, FHIP1A

